Organism: Homo sapiens
Source: GenCC gene-disease validity submissions

Genes (1):
- GATA2 (GATA binding protein 2): definitive (autosomal dominant, Ambry Genetics); supportive (autosomal dominant, Orphanet) PMID:21670465 PMID:21765025

Disease: monocytopenia with susceptibility to infections
Identifier: MONDO:0013607
